Set: germ cell compartment expansion absent WBPhenotype:0001981
Species: Caenorhabditis elegans
Database: WormEnrichr library RNAi Phenotypes WormBase 2018
Set type: genes associated with a phenotype

Genes (64):
cdc-25.1, chs-1, csn-6, ctps-1, cyb-3, eef-1A.1, eef-1A.2, eif-2beta, eif-3.C, eif-3.I, erfa-1, fasn-1, gld-1, grl-10, hsp-1, inx-14, inx-8, inx-9, lpin-1, lsm-5, mog-5, mup-4, ned-8, ostb-1, pas-4,
pas-5, pbs-2, pcf-11, ran-1, ran-2, rbx-1, rpl-10a, rpl-12, rpl-13, rpl-15, rpl-17, rpl-26, rpl-31, rpl-39, rpn-6.1, rps-10, rps-15, rps-19, rps-20, rps-23, rps-26, rps-27A, rps-3A, rps-5, rps-7,
rps-8, rps-9, snr-5, snr-6, snr-7, T09B9.1, tads-1, trcs-1, trcs-2, ubq-2, vha-11, vps-4, Y48G8AL.7, ZC434.4
